Relations of Homo sapiens ST7L in MSigDB transcription factor motif sets, through Pathway Commons

ST7L has its expression controlled by ELF2; ELK1; ETS1; ETS2; ETV4; ETV7; GABPA; GABPB2; GATA2; IL10; MYB; STAT3; TFDP1; TGIF1; ZEB1.